Gene list: melanocyte
Species: Homo sapiens
Database: Harmonizome dataset TISSUES Text-mining Tissue Protein Expression Evidence Scores
Description: An epidermal cell that produces melanin. (BRENDA Tissue and Enzyme Source Ontology, BTO_0000847)
Set type: tissue
Association: protein-tissue associations from automated text-mining of biomedical literature
Measurement: association by text-mining

Genes (1921):
TYR, MITF, TYRP1, MLANA, MC1R, DCT, PMEL, RAB27A, MLPH, SOX10, MYO5A, PAX3, OCA2, EDNRB, KITLG, EDN3, RAB38, SLC24A5, POMC, FGF2, HRAS, ASIP, CDKN2A, TRPM1, MIR211,
MSH4, NRAS, RAB32, HPS1, TP53, POU3F2, KRAS, KIT, SLC45A2, SYTL2, CDK4, NF1, HLA-A, GPR143, FOXD3, CDH1, TFE3, HPS3, LYST, HPS6, ABCB5, CREB1, RAB27B, MCAM, MC5R,
FN1, TFEC, ANKRD27, EDN1, CLEC11A, PIAS3, AKT1, KLK7, MIA, CDH2, PLXNC1, PAH, SYTL4, FBXO11, TTC4, PTPN22, NLRP1, MYG1, LAMP1, CDKN1A, LRMDA, CANX, ATRN, CCN3, SERINC3,
RAB8A, SLFN14, TFEB, CXCL1, GRM1, SNAI2, PTEN, NGFR, CCND1, VPS33A, MYO7A, MELTF, AP3B1, TGFB1, NGF, ENO2, CD63, CDK2, CAT, GNAQ, SOX9, F2RL1, MET, VPS39, GPNMB,
TH, MC3R, IKBKG, RPH3A, MAGEA3, MC4R, DDB2, PRDX5, MYO5C, RB1, CD4, ICAM1, CLEC2A, MREG, SLC35G2, RAB21, HPS5, WNT3A, FAM78A, RILP, NLE1, KRT15, MTMR10, SLC50A1, MCHR1,
SLC17A5, S100A2, FGF7, RILPL1, TBC1D10A, NES, TNF, BLOC1S6, PREX2, TBP, MGRN1, BRAF, ZHX2, SOX8, OTUD7A, KLHL20, BAX, MNT, KRT14, NCAPG2, NCAPH, HERC2, IL1A, GADD45A, STX17,
TBX2, CDKN1B, DKK1, ETS1, TBX3, CD34, BCL2L1, TSBP1, PCNA, TBC1D20, PGGT1B, QNG1, MIR137, LEF1, IL24, VPS16, HLA-C, GAN, S100A6, PRDM7, IVL, CD68, PCDHB16, FAP, SLFN13,
STAT3, PPP2R1A, BMP4, SYT16, EPHA2, B3GAT1, VAMP7, NCAPG, HGF, HLA-B, BCL2, RPS6KA1, BIRC5, ABCF3, CALR, SOD2, DDIT4L, ARHGAP27, CD44, NOTCH1, HSPA4, TPM3, BAGE2, CTNNB1, CASP3,
XBP1, CNNM1, RILPL2, GOSR1, ABCF2, LOC102724852, EPHX3, REC8, BAP1, ATF1, SNX16, DHRSX, MMP2, PDGFRA, SLFN11, GCHFR, IFNB1, PNPT1, HOXB7, IFNA1, TNFSF10, MMP1, RAP2B, COL17A1, COMT,
RAB36, UBAC1, NPS, ADCY2, THAP5, ERBB3, ANXA5, HSPA6, SPRY4, RHCE, FGFR1, BIRC7, RAB3A, PCBD1, GNA11, NFKBIA, GLB1, STX7, SRC, BLOC1S5, DERL3, PTPN11, EDNRA, BCL2L11, SLC27A3,
BLOC1S3, GINS1, PTP4A3, AP3S1, SLC24A4, MSH5, SLC35G5, BNIP3L, SYP, SEPTIN4, UFC1, GPR155, LAMTOR2, SMOC2, NCAM2, TRPA1, SLFN5, SLC7A11, RNASE2, SHD, DDR1, ASMT, E2F4, PTPRD, PTPN12,
MTREX, CTLA4, RAB1B, JUN, SAR1A, ARF3, RAC1, CRHR1, SRY, TGFB2, ABCF1, HAUS3, KIF13A, MIR214, AP1S2, CRH, CXCL8, USP13, MARCKS, TNC, BCL2A1, TXN, RHD, MDM2, CIITA,
SEMA7A, MCOLN2, PPP1R14C, STAT1, SAXO6, MAPK1IP1L, RAC3, CDC50B, XIAP, KCNJ10, TFAP2E, RAB30, GPRASP1, EGFR, NR4A2, ATM, TRIM36, SMARCA4, S100P, ITGA6, KDM5A, MIR203A, RBL1, IGF1, INS,
PLXNB1, ST8SIA1, TFAP2A, HDGF, ECM1, FGF1, ABCA9, DNAH8, XPA, RET, KRT10, CASP8, CDCA2, GIPC1, KRT16, ADCY10, PMAIP1, S100A7, SDCBP, ILKAP, KTN1, CDK13, RREB1, SP6, WNT1,
VDR, USF1, HACL2, EDN2, CD1A, RASA1, MYB, HMOX1, WNT5A, EVI2B, TEK, AXL, CDC16, FOXN1, TF, HPS4, HLTF, KRT20, TP53I3, SCG5, ABCB8, DSCC1, CDKN2B, RPS27L, HIF1A,
S100A11, ABCB6, IKZF4, GSR, GMNN, TXNDC5, FOS, S100B, MCM6, TCHH, PMCH, GPX5, FZD4, MTAP, TWIST1, GPX4, CSF2, UBASH3A, DIDO1, S100A1, AIRE, CSNK1A1, AEBP2, MMP9, VBP1,
GPX1, ATG5, AGRP, CALM1, CAB39, NRCAM, RAB33A, MAPK3, DSG2, ITGA10, EWSR1, MCM8, CDK6, SLC35D3, RACK1, FLG, IGF2BP1, NRG1, PTPRU, FGFR2, DNAJB4, GNG2, PPP2R2C, HSPB8, C1QTNF6,
IL1B, SPARC, SMNDC1, MCOLN3, SOX5, KLF4, PEBP1, FASLG, PLS3, CDC7, AP1S1, MIR27B, CALM3, CHEK2, CALM2, JAK1, GSTA4, SOX2, MTOR, MSX1, COL7A1, PGF, IFNA2, ECE2, SBK1,
PON1, MYO5B, ATP1A4, MSRB3, CHRD, L1CAM, WIF1, SLC24A1, IMPDH2, ATP7A, MIF, PKDREJ, GABRB1, MDM4, MKI67, GOLGA2, MIR100, TSC22D1, KRT5, H2AX, UNC5C, GSK3B, VEGFA, ATP12A, SEBOX,
SP1, PHLDA1, ATP4A, TAC1, HDAC1, IFNG, RAD51AP1, ATG13, HPGDS, CRTAC1, LAMP2, IGF1R, RELA, RHO, GSTA3, S100A8, CITED1, GSTA2, APAF1, LORICRIN, UACA, AKT3, BNIP1, GSTA1, DHRS3,
CTSD, CSPG4, MMP28, BNC2, RND3, GLI2, ABCA5, SORBS1, SMAD5-AS1, BMP7, RPLP1, BACE2, GDF15, SLFN12, ABCD4, CDC42, KDR, SCN10A, FOXO4, CTSS, FCRLA, RHOJ, PCDHGA10, S100A4, IL2,
CCR10, CENPF, SLC9A7, RPS27, MAPK14, KRT36, MSRB1, NUBPL, SHC4, TYRO3, PTK6, TRIM16, NUSAP1, GINS4, RPN2, EFNA1, LOX, CTBP1, ING1, LGI3, MC2R, UNC13D, TRPM7, IFNL1, IFNA13,
DOCK7, CYP2R1, EIF4A1, HINT1, GZMB, NUDT6, MAGOH, SNAI3, NOG, INPP5E, SLC23A1, RAD54L, PDGFB, PLEKHM3, TPH1, AKAP12, ANO7L1, ESR1, RPL10A, CXCR2, SLC2A11, MCM3, DGKG, MTDH, PTPRF,
CASP9, SAT1, PARP1, ITGAV, CTSB, PLG, HPSE, TIMP2, DSN1, MGAT5, IL6, MMP14, OCM, DIABLO, TIMP1, ITGA4, LPO, OSM, CCND3, TIMP3, MCRIP2, LGALS3BP, THBS1, SRSF1, PTK2,
GPI, ATR, CD276, ENPP2, BSG, NME2, AIFM1, ABCA12, ITGB3, FLT1, BIRC2, MAPK8, CD36, CTSL, OCM2, PLAU, B2M, GADD45B, HDAC9, ODC1, AMFR, PLAT, ABCE1, FAM120B, SCGB1D1,
PPP1R14B, HLA-DRB4, ABCA7, CIMIP1, IGSF8, EGR1, ITGA2, STAT2, ADAM15, AXIN1, SOCS1, COL18A1, IL18, WEE1, CYP27B1, NEU3, CXCL12, CD151, MYO18A, PTGS2, NQO1, CCNB1, SCARB2, CDK1, JAK2,
TFRC, CD80, UPRT, IFNA4, LUM, HLA-DRB5, CSF1R, KISS1, MIR145, ACTG1, CD86, LGALS3, ABCB1, VEGFC, TOP1MT, CDC25C, MSH2, SCARB1, BLVRB, LGALS1, TCF12, LGALS7, CSE1L, BANP, IRF1,
PXN, FOXP3, BRMS1, XAF1, BRMS1L, RPSA, TSPO, CASP6, DEPTOR, HSP90AA1, IKBKB, TNFRSF10A, NME3, NME4, PROM1, ARL6IP4, MLXIPL, TMSB4X, MYC, DBF4, PMS2, ANTXR1, REL, PLD1, CDH5,
ITGA5, TYMS, CASP2, MLH1, CTC1, CD40, MAGEA1, TFPI2, PCCA, PRF1, MYO1B, HLA-E, TOP3A, PAOX, RAB37, IL6R, HOXC11, MOCOS, HNF1B, DNMT3B, AXIN2, GCSH, ITGAM, ENPP6, MX1,
PKD1, CD69, MGAT3, VCAM1, KLRK1, CASP4, CCDC27, SASH1, CDH3, LIF, PRSS8, SIK2, BLM, DCD, SP8, EIF2AK3, IGHV3-30, SHC2, ZNF287, B4GALNT1, STK17A, CHEK1, SLC4A1, CD47, TFAP2C,
CRYBG1, SDC2, ARF6, HSF1, IL15, CDC25A, POLR1E, CXCR4, RASSF1, CALHM6, IL10, PPARG, ANAPC1, IL6ST, ZC3HC1, PLK1, NME1, JUND, PTGDS, RAD50, PDIA3, TYK2, VCAN, FLNA, GGT2P,
TLR9, HSPB1, XRCC6, ARHGAP1, PTRH2, DNMT1, ANXA1, THRA, ABCG2, PBK, TXNIP, OPN4, HBA2, IQGAP1, IFIT2, PIMREG, ANXA2, HBA1, IRF9, BST2, SMARCA2, CCR7, TUBBP5, CD9, TAPBP,
FUT5, RAD51, FCGR1A, MCL1, RAD17, IFI16, HLA-DRB1, HSPA1B, RHOB, GAK, F3, TUBBP1, TGM2, SELP, ITGA1, DPH3, IL4, IL20RA, EIF3CL, CUL5, CXCL10, TOP1, DDX56, COL21A1, EZH2,
GSDMC, GNGT1, ZEB1, GGT1, RIN1, BUB1B, TCF20, CFI, DNTT, MGMT, ITGB1, ALB, ZNF224, PTN, NIBAN2, SACK1D, PAQR3, MMP8, SEPTIN6, EPHA3, TERT, PTAFR, EPHB4, YY1, ANKRD6,
NXPH4, CAV1, CNKSR3, SPP1, CCL21, CD226, BECN1, F2, TRIM6-TRIM34, TRIM34, TXNRD1, SAPCD2, VWF, FOXN3, PXDN, MAN2A2, AGER, CCDC6, CDK10, CCNF, ZFYVE16, FUT3, TOX2, CDC6, RASEF,
PDCL, MMP7, JAG2, SKI, EIF3C, RHAG, HSPBAP1, CDH20, IL36A, UBE3C, YES1, PSMB2, NNT, CD40LG, FANCD2, RAB23, DUSP6, THY1, HMGA2, PDCD4, TLR3, LMAN1, ERBB2, RPS6KB1, PARK7,
MYBL2, PHRF1, CD38, SOCS3, HTRA2, CFL1, CCN4, HIPK2, ANG, ATF2, THTPA, CHRNA4, CUTA, RAD52, PAK1, GALNT1, SELE, CTSH, DOT1L, TLR4, ADAM9, ETV4, HLA-DMA, PRDX1, RARS1,
MAGEA6, CDK11A, DDX43, BMF, WSB2, CUL4A, CXCR3, TNFRSF10B, THBD, NPC2, TGFB3, IER5, RACGAP1, INA, NLK, SPRY2, HAX1, XPO1, TICAM2, LYZ, TRAF7, ROS1, ABCB4, RECQL5, PKD1P6,
EIF4EBP1, IDO1, CCR5, RAB13, ABCC4, PRKD1, ADAM23, IFNA21, ANGPTL4, RECQL, NDRG2, ITGB6, CDK9, BZW1, IL10RA, CRYZ, FZD5, STK11, CD163, SCNN1A, SKA1, ITGAL, XRCC3, IL2RA, CHPF,
VCL, IFNA17, OPN1SW, SRXN1, CASP5, PPARD, ITGB7, JAM3, MAN1A1, HLA-G, NOTCH4, ALCAM, CD58, VASP, F2R, ANTXR2, RORC, CD82, BEAN1, CDC20, DHRS1, SSX4, SSX4B, MSN, C19orf48P,
MAP3K5, PRAME, NID2, RAD18, CMTM5, PROX1, SERPINB2, MMP13, PLPP3, ASS1, ALDOA, KCNRG, PNMA2, SLC22A3, GUSB, TP53INP1, CCR4, SSX1, RLBP1, SLC22A2, CD83, HPRT1, IL20RB, TRAF4, EFNB2,
ACKR5, ADAM22, FCGR2B, HSP90B1, NCAM1, TMX4, GZMK, ITGA3, SPAG11A, NMT2, TNFRSF1A, PAK5, ILK, FXYD5, PDGFA, ABCC2, CAPN3, CEACAM1, FADD, NCR1, SOCS2, LGALS9, SPAG11B, DDX19B, MUC4,
WRNIP1, CTAG2, CCN1, PDZD4, GGT6, SMPD1, BDNF, TLR7, TSR2, RARB, GPR4, PGM3, GGTLC1, FANCC, GDF3, ENDOG, COL4A2, CHRM3, MN1, PPIA, CCNC, ERN1, GGT5, ITGB8, GGT7,
PDGFRB, FLNC, PARP2, RBBP4, KLRD1, MAML1, SDC1, MRTFA, SLC22A1, RRM1, RGS19, RDX, CDC37, PCLAF, MAP3K20, SNAI1, CCL2, PEPD, FLNB, IRF2, FAM220A, MAP1LC3B, IGFBP3, PIAS4, MAGEC1,
ZNF384, GLYAT, CIP2A, SLC25A29, FTL, AAMP, CCND2, TPP2, HSPA1A, CTSA, CSTA, BUB3, CD59, MICA, ESAM, AP1M2, SLC25A4, MIRLET7B, PRKDC, CCL27, TOX, GGCX, USP18, ARHGAP35, NANOG,
DHFR, CD1D, IL21, H4C3, H4C2, H4C1, H4C6, H4C5, H4C4, H4C12, H4C11, H4C9, H4C8, H4C15, H4C14, AP2M1, SERTAD1, H4C13, ULBP2, H4C16, ARHGAP22, IFNAR1, GLIS2, MMACHC, GSDME,
CCNE2, PAX7, TAGLN, SLC4A3, LIG1, ADGRG1, CASP10, PDIA6, VEPH1, TNS1, IDE, TRIM37, PAX4, SEC23B, SMUG1, SSX3, FCGRT, GCLC, NRP1, NDRG1, PNMA6A, WT1, ADAM10, BRCA2, PSMA3,
ST8SIA6, TAP2, CAPZA1, CLTC, CDH7, HSPH1, HMGB1, FPR1, NME1-NME2, EEF1D, GAPDH, ETFA, DDT, UNC5B, MVP, PRKN, FABP7, SLC33A1, CARD17P, AIMP1, MAGEA4, BCL3, RAPGEF3, ABI1, SSR3,
FSCN1, AGR3, SSX8P, HRG, VDAC2, ACTB, CDH19, DTYMK, ITIH3, TACR1, DPP4, TRRAP, SSX6P, BRCA1, PSMD14, HSF2, CCKBR, FNDC1, KIR2DL4, P4HA2, CCR2, NBPF10, ADAM17, DOCK3, MRC1,
LTA, DHDH, ERBB4, IDH1, RRH, UQCRC1, LZTS1, FASN, HDC, UGT2B10, STMN1, SCNN1G, LIG3, GAL, ACD, CDY2A, IFNGR1, HDAC3, WDR83, BUB1, ZBTB10, CXCL2, TUBA1B, MXD1, UGCG,
LOXL3, UBR5, UBE2D3, PSMA5, IL1RN, AHCYL1, FAS, POLI, ABCC3, PCDH1, CDKN2D, KCNJ1, STAT5A, NAT8, SNCA, NPTXR, CSHL1, GADD45G, HAVCR2, SRSF9, KDM5B, AK6, GCLM, LGSN, TSC1,
CD55, LOXL4, ID1, NABP1, PDPN, UBN1, HNRNPA2B1, THEM4, GNAT1, HMGN1, CD177, MMD, KIFBP, CDK7, ISG15, RPS6, MLLT6, TMIGD2, TBC1D16, DEFB105B, NBEA, MSH6, DHODH, RIPK4, HSPA8,
DCK, POPDC1, OPN5, ATF6, OSTM1, PRPF19, CSAG3, CSAG2, CUL2, CSMD1, MAPK1, MLLT3, PPIF, APOBEC3A, PA2G4, TUBA1C, LDLR, CAST, HSF4, TUBB2A, HM13, GNAT2, NOP2, CDY1B, DDIT3,
KLRC1, IRAK2, FAXDC2, CDK5R1, CNN1, MAP2K1, FBXW7, SLITRK2, SSX5, DPT, YWHAG, GCAT, CUX2, WDR46, HAS3, AFF1, PLIN2, CXCR1, UGT2B7, SIRT2, PRIMPOL, IL19, UCN, TNFRSF11B, TRPV4,
MIR19A, KREMEN1, ABCC11, ELP6, MECOM, MSMB, CIDEB, KHSRP, SESN2, TUBB, DSCR8, NAPA, APBB1IP, COBL, KLF10, GPX2, MAGEC3, CAMLG, CD27, CIAPIN1, S100A10, TFAP2B, RNH1, MLLT1, BTG2,
S1PR3, VPS11, S1PR2, KDM4B, YBX3, H2BC26, H2BC18, H2BC9, KLK11, H2BC5, KIN, SGK1, TRPM8, H2BC1, ENGASE, SLC30A2, P2RX7, KLRC2, TM9SF4, TRIM28, LINS1, SUCLG1, GALNT14, FSCN3, MORF4L2,
H2BC7, H2BC4, OGDH, CLTRN, FAT1, EEA1, PERP, PTER, NHERF2, WAS, FSCN2, MORF4, CD2AP, GNAZ, MTNR1B, BAIAP2, SKP2, NUP88, SPRED3, TNFRSF10C, HNRNPDL, HDAC2, MAGEA2, ERP29, GRIN3B,
CTNND2, TOP3B, MCOLN1, EFHD2, NUAK2, CFP, AHRR, MBOAT2, FLT4, HSPA1L, MAP3K9, FGF5, MAEA, GLRX2, KIF5B, PSMB5, HNRNPC, CD79B, MT1A, GPR174, TNFAIP8, ORC6, HNF4A, CD19, ACOD1,
ACTR2, LGALS7B, BIRC6, CD81, HTN3, EDEM1, ING3, CTF1, RUNX3, ELAVL1, CDIPT, ID2, MYO1E, IRS1, NEK11, SDC4, MIRLET7C, ARG1, GFI1B, WFDC1, MYO1C, NEIL1, RPL41, MMP25, HBEGF,
KLRB1, DNASE1, TYROBP, CBS, RTN4R, EZR, PCSK9, ARID4A, STAB1, HAS2, NEDD9, CXCL9, HYOU1, CD2, CSF2RA, KLKB1, EEF2, TRAF6, ADRM1, ENO1, PLA1A, ADORA3, SLC11A2, RAG2, SSR4,
HAL, FRZB, MCHR2, ULBP1, WNT10B, GPR55, SHROOM1, GML, SLC30A4, GYPC, RAB5B, RNASE3, TNFSF13B, PTPA, CTRC, HDAC7, MAGEH1, IGHV4-34, SGK3, KRT75, KIFAP3, TSN, E2F3, CLDN3, PHB1,
CILK1, GAGE1, RNF7, ISL1, MOGS, DHRS9, ORAI1, ICAM2, RRAGD, PKN1, TPPP, IGF2R, CD244, IGF2BP3, NECTIN2, GPR176, DLC1, PIK3R5, IL7, RPL32, MIR210, PRDX4, MMP16, NPM1, IRAK4,
SLAMF6, HDAC8, F10, EIF3F, OSMR, AQP2, SERPINE1, ITGA2B, FDPS, MYRIP, ATP8A1, FRY, LAMC1, CXCL16, MAP2K2, F7, JAG1, MMP3, DENND2D, CYTH2, GART, LOXL2, ARHGEF6, TSC2, BIRC3,
PLIN3, PARG, TNXA, IARS1, TNXB, ULK1, MLYCD, DLG5, PLP2, PAX9, MAGEA12, IQGAP2, MYH7, NCK2, SPHK1, IGFBP7, OPN3, VPS72, SELENBP1, RNASE1, CENPE, STAP2, ICOSLG, FTH1, SMAD3,
LIFR, PSME1, GPLD1, DDR2, PTGR2, TBC1D4, PRUNE1, CISH, GPR132, NFYA, INPP5J, TRAC, S1PR1, NOS2, LILRB1, CLDN4, CDKN2C, GPR18, ELP5, MGAT4C, RFK, ARNT, TSPAN8, IL11, AGR2,
DUSP5, STIM1, TIPARP, BAALC, ADAMTS2, AGPAT2, CD248, SLC5A4, CHRM1, HMBS, ST3GAL5, PSCA, PTPN2, NRP2, SLC35A2, LYVE1, GAS6, GTF2B, SSR2, HFE, CLU, CYP24A1, CD46, DDX53, MAP3K7,
LIMK1, RNF19B, MRPL40, NLRP3, MRE11, FAT4, MICB, DBN1, GYPE, PIK3C3, DOCK10, ERCC1, CXCR6, RAB17, POU4F3, FTSJ1, TXN2, RECK, MAGEB3, FCER2, BTLA, ATG7, CXCL6, TLE1, AIM2,
ITGB2, UBE2D2, SFRP1, LRATD2, GRM8, RNPEP, UGT1A3, GAGE12I, CTSG, ABCC1, MYADM, MRFAP1, ALDH1A3, GAST, BCAN, GZMM, GNRH1, TNFSF11, ASPM, CLEC9A, CSNK2A1, KRT35, PARD3, RRM2, IL3,
CES2, DECR1, CASP7, DDIT4, DDAH1, DDX21, CSF1, MAGEA10, MAP2K4, ING4, TPM1, PRB3, PPM1M, LAMB2, PC, VENTX, MX2, SELL, NR3C2, IMPA1, CX3CL1, KCNK9, WARS1, NUCLEOLIN, BAG4,
PIK3CD, LAMA5, GRIA4, SEMA6C, ANXA7, SOX4, SIPA1, NUDT21, MPEG1, VDAC1, SPANXA1, SPANXA2, LONP1, MIR31, GSTP1, EPGN, GCNT4, GLRX, DLK2, MAGED1, UGT1A7, CASD1, AHCY, MYD88, KLRG1,
MAGEA8, SSX2B, PVR, EPOR, UGT1A10, BHLHE40, UGT1A8, UGT1A5, EFNA5, UGT1A4, KRT32, SDHAF2, SRPX, POU4F2, E2F1, LTF, ARHGEF17, DNAJA1, ROBO1, P2RY2, HSPA9, VWA5A, ZNF347, TFDP3, GIPC3,
HGS, HLA-DQB3, NR3C1, EIF2AK1, ATP6V1D, POLDIP3, RAB4A, P2RY10, SPA17, NSL1, HSPD1, SUV39H1, TSG101, CCNT1, FGFR3, NID1, UGT1A9, SELPLG, MGP, P4HB, CCL3, PTPN3, FAIM2, PHF19, SERPINF2,
GJA1, DOK1, WNT3, PIM2, PIK3CA, VIM, SKP1, LAP3, GJB2, NOX4, FZD3, FAM215A, GBP5, ACVR1B, ARAF, SERPINB5, PI3, IFT122, MAP3K14, MBTPS1, SMAD2, SCNN1B, SMAD7, GNA15, PRLR,
RNASET2, MYCL, ATP11A, PSMB10, IGLV2-14, C1QBP, GBA1, BBOX1, CHKA, MAP2, MIR221, CSTB, F5, PF4, EVI5, HVCN1, RASD1, CEBPE, ZFYVE9, TGFA, TMEM132D, ANGPT2, BBC3, ACER2, TPT1,
VEGFB, PPP1R3B, CTHRC1, BMP2, ERAP2, TPMT, FUT7, CCL5, PIK3CB, PLAAT4, SMARCB1, HSP90AB1, MYL9, SHBG, TNFSF9, PINX1, MMP19, JAM2, CTRL, PLEK, NT5C, TMPRSS4, SLC31A1, OLFM4, BATF3,
CCN2, SYK, SLC38A2, ITGB4, GCNT1, HRH2, ALDH1L1, ATF3, DEFB4A, MGAM, GPR160, HEY1, FKBP5, EIF5A, H3-7, SIRT1, DYNLT1, GMPR, TP53BP1, HLA-DQB1, IGBP1, UGT1A1, GCNT2, MAP2K3, MAF,
MEIS1, IFIH1, PRDX3, H3-3B, H3-3A, BRD2, EIF2S1, CTNND1, IGLL5, TCF4, SLC5A8, ITGA7, SUFU, IFNAR2, ALOX12, PPARA, TMEM11, PDGFC, SERPINA2, MXI1, ATP5F1B
